Organism: Homo sapiens
Source: Enrichr library Rare Diseases GeneRIF ARCHS4 Predictions
Set type: genes associated with a disease
Resource: https://www.ncbi.nlm.nih.gov/gene/about-generif

Genes (200):
A1BG, A1CF, ABCB11, ABCB4, ABCC6, ABCG5, ABCG8, ACAA1, ACOT12, ACOX2, ACSM2A, ACSM2B, ACSM5, ADH1A, ADH1C, ADH4, ADH6, AFM, AGT, AGXT, AGXT2, AKR1C4, ALB, ALDH4A1, AMBP,
AMDHD1, ANG, ANGPTL3, AOX1, APCS, APOA5, APOC1, APOC2, APOC3, APOC4-APOC2, APOF, APOH, ARG1, ASGR1, ASGR2, ASL, BAAT, BHMT, BHMT2, C1RL, C1S, C2, C3, C3P1, C4A,
C4B, C4BPA, C5, C6, C8A, C8B, C9, CERS2, CFB, CFH, CFHR1, CFHR2, CFHR3, CFHR4, CFHR5, CFI, CIDEB, CPB2, CYP27A1, CYP2A6, CYP2C18, CYP2C8, CYP2C9, CYP2D6, CYP2E1,
CYP4A11, CYP4A22, CYP4F2, CYP4F3, CYP8B1, DPYS, EHHADH, ENTPD5, EPHX1, F11, F12, F13B, F2, F7, F9, FCGRT, FCN2, FGA, FGB, FGG, FGL1, FMO3, FMO5, FTCD, FURIN,
G6PC1, GBP7, GCKR, GJB1, GLYCTK, GNMT, GRN, GYS2, H6PD, HABP2, HAO1, HAO2, HGD, HGFAC, HNF4A, HNMT, HP, HPD, HPN, HPR, HPX, HRG, HSD17B6, HYAL1, IGFALS,
IL13RA1, INHBC, ITIH1, ITIH2, ITIH3, ITIH4, KNG1, LAMP1, LPA, LRG1, MASP2, MAT1A, MBL2, MGAT1, MLXIPL, MST1, MST1P2, MTND4P20, NAT2, NR1H4, NR1I2, NUCB1, ORM1, ORM2, OSGIN1,
OTC, PAH, PCK2, PGLYRP2, PIPOX, PLG, PLGLB2, PON1, POR, PROC, PRODH2, RBP5, RP4-608O15.3, RP5-966M1.6, RXRA, SAA4, SARDH, SDS, SEC16B, SELENOP, SERPINA1, SERPINA11, SERPINA4, SERPINA7, SERPINC1,
SERPIND1, SERPINF2, SERPING1, SLC22A1, SLC22A7, SLC25A47, SLC28A1, SLC2A2, SLC38A3, SLCO1B1, SLCO2B1, TAT, TDO2, TF, TMBIM1, TMEM127, TMEM176A, TMPRSS6, UGT1A3, UGT1A4, UGT2B10, UGT2B4, UGT2B7, UROC1, VTN

Gene set: Hemochromatosis type 2
